Highly calcium permeable postsynaptic nicotinic acetylcholine receptors
Rattus norvegicus, Reactome, Enrichment Map gene sets

Identifier: R-RNO-629594.1
Note: members projected from human orthologs

Genes (11):
Chrnb2 Chrna3 Chrnb3 Chrna4 Chrna6 Chrna2 Chrna9 Chrna7 Chrnb4 Chrna5 Chrna1
